# AGAGUCU

Organism: Homo sapiens
Source: miEAA, miRBase Seed family mature

microRNAs (1):
- hsa-miR-5007-5p
